Relations of Homo sapiens DIO3 in curated interaction databases, through Pathway Commons

DIO3 interacts with ANKRD13A (BioGRID) [PMID 33961781]; APP (BioGRID) [PMID 21832049]; ATP13A1 (BioGRID) [PMID 33961781]; ATP1A3 (BioGRID) [PMID 33961781]; BLTP3A (BioGRID) [PMID 33961781]; BLTP3B (BioGRID) [PMID 33961781]; CNNM2 (BioGRID) [PMID 33961781]; CNNM4 (BioGRID) [PMID 33961781]; ECT2 (BioGRID) [PMID 31586073]; HERC3 (BioGRID) [PMID 33961781]; IFITM3 (BioGRID) [PMID 33961781]; PLSCR1 (BioGRID) [PMID 33961781]; PRMT5 (BioGRID) [PMID 17709427]; PRMT7 (BioGRID) [PMID 17709427]; SLC12A7 (BioGRID) [PMID 33961781]; SLC5A3 (BioGRID) [PMID 33961781]; SOAT1 (BioGRID) [PMID 33961781]; SURF4 (BioGRID) [PMID 33961781]; TARS3 (BioGRID) [PMID 33961781]; XPO5 (BioGRID) [PMID 33961781].